Organism: Drosophila melanogaster
Source: FlyBase gene groups

Members (2):
- Dph1 (Diphthamide biosynthesis 1)
- Dph2 (Diphthamide biosynthesis 2)

Gene group: Dph1-dph2 complex (DPH1-DPH2)
Identifier: FBgg0001996
